Compound: Ro-3201195
Species: Homo sapiens
Database: Probes & Drugs

Targets (11):
- PDGFRB (platelet derived growth factor receptor beta): biochemical pActivity 6.21
- CYP2C9 (cytochrome P450 family 2 subfamily C member 9): biochemical pActivity 4.96
- LCK (LCK proto-oncogene, Src family tyrosine kinase): biochemical pActivity 5.42
- MAPK10 (mitogen-activated protein kinase 10): biochemical pActivity 5.16
- EPHA5 (EPH receptor A5): biochemical pActivity 5.18
- GAK (cyclin G associated kinase): biochemical pActivity 6.23
- CYP3A4 (cytochrome P450 family 3 subfamily A member 4): biochemical pActivity 4.6
- MAPK9 (mitogen-activated protein kinase 9): biochemical pActivity 5.3
- MAPK14 (mitogen-activated protein kinase 14): inhibitor; biochemical pActivity 6.27; cellular pActivity 6.5; drug target
- CYP2D6 (cytochrome P450 family 2 subfamily D member 6 (gene/pseudogene)): biochemical pActivity 4.6
- MAPK11 (mitogen-activated protein kinase 11): biochemical pActivity 7.3
